Development and heterogeneity of the ILC family
Homo sapiens, miEAA, miRPathDB WikiPathways mature

microRNAs (6):
hsa-miR-203a-3p, hsa-miR-29b-3p, hsa-miR-16-1-3p, hsa-miR-24-3p, hsa-miR-223-3p, hsa-miR-1179
